2',3,4-TRIHYDROXYCHALCONE
Homo sapiens, DGIdb

Targets (8):
- BAZ2B (bromodomain adjacent to zinc finger domain 2B): DTC
- CBX1 (chromobox 1): DTC
- EHMT2 (euchromatic histone lysine methyltransferase 2): DTC
- GAA (alpha glucosidase): DTC
- GLS (glutaminase): DTC
- KDM4A (lysine demethylase 4A): DTC
- KDM4E (lysine demethylase 4E): DTC
- MAPT (microtubule associated protein tau): DTC
